# retinoic acid-responsive element binding

Organism: Macaca mulatta
Source: Gene Ontology annotations
Aspect: molecular function
Evidence codes: IBA biological aspect of ancestor; IEA electronic annotation

Binding to a retinoic acid-responsive element, a variable direct repeat of the sequence PuGGTCA spaced by five nucleotides (DR5) found in the promoters of retinoic acid-responsive genes, to which retinoic acid receptors bind.

Genes annotated directly (5):
- RARA (retinoic acid receptor alpha): enables, IEA
- RXRA (retinoid X receptor alpha): enables, IEA; IBA
- RXRB (retinoid X receptor beta): enables, IBA
- RXRG (retinoid X receptor gamma): enables, IBA
- ZNF536 (zinc finger protein 536): enables, IEA

Identifier: GO:0044323
Synonyms: RARE binding
Parent terms: is a RNA polymerase II cis-regulatory region sequence-specific DNA binding
